UBAP1
Homo sapiens, miEAA, NPInter mature

microRNAs (38):
hsa-miR-1207-3p, hsa-miR-1228-3p, hsa-miR-125a-3p, hsa-miR-1265, hsa-miR-130b-3p, hsa-miR-134-5p, hsa-miR-146a-3p, hsa-miR-146b-3p, hsa-miR-1909-3p, hsa-miR-1913, hsa-miR-1915-3p, hsa-miR-194-3p, hsa-miR-22-3p, hsa-miR-2278, hsa-miR-2861, hsa-miR-29a-3p, hsa-miR-3118, hsa-miR-3135a, hsa-miR-3169, hsa-miR-324-3p, hsa-miR-4257, hsa-miR-4266, hsa-miR-4271, hsa-miR-4283, hsa-miR-4289,
hsa-miR-4292, hsa-miR-4318, hsa-miR-512-3p, hsa-miR-592, hsa-miR-599, hsa-miR-609, hsa-miR-658, hsa-miR-664a-3p, hsa-miR-665, hsa-miR-762, hsa-miR-876-3p, hsa-miR-940, hsa-miR-942-5p
